Organism: Homo sapiens
Source: Harmonizome dataset HPO Gene-Disease Associations
Set type: phenotype
Association: gene-phenotype associations by mapping disease genes to disease phenotypes
Measurement: association by data aggregation

Genes (21):
CDSN, KRT86, SOX18, KRT81, ANTXR1, DSC3, HR, EDAR, EDA, NTRK1, WNT10A, TGM1, KRT83, KRT74, DSG1, CDH3, HOXC13, NECTIN1, LPAR6, CLDN1, APCDD1

Gene set: hypotrichosis
A hair disease that is characterized by sparse hair on the scalp resulting from abnormal hair follicle development and has_material_basis in mutations in proteins involved in hair growth, division or proliferation of cells within hair follicles. (Human Disease Ontology, DOID_4535)
Link: http://compbio.charite.de/hpoweb/showterm?id=HP:0001006
